Organism: Mus musculus
Source: Alliance of Genome Resources curated wild-type expression
Aspect: anatomical structure

Genes expressed here (1):
- Tmem26 (transmembrane protein 26): (TS23, RNA in situ) PMID:21980401

Further genes annotated to more specific terms (159):
Phf6, Bub1, Hoxb13, Sepsecs, Prr5l, Pdgfrl, Tspan11, Rprm, Plekhh1, Osr1, Inpp4b, Tox, Cdh17, Btc, Itga6, Nfib, Rtn4, Bambi, Zfp462, Lhx4, Six6, Bmerb1, Nbl1, Msx2, Ptgis,
Rtn2, Tspan12, Prrx2, Zfp536, Spats2l, Ndrg2, Crlf1, Meis1, Upk3bl, Lin7a, Ankrd22, Fhl1, Bltp2, Hoxa11, Dsg2, Emb, Notum, Klf4, Tbx3, Tbx4, Ggt7, Gria2, Pitx1, Ptges, Kcnk1,
Apod, Tjp2, Abhd2, Zcchc18, Lysmd2, Inhba, Col13a1, Mdk, Robo1, Pof1b, Kif2c, Parp8, Adarb2, Gpc4, Zeb2, Tbx18, Muc15, Sall1, Frzb, Atp1b1, Slc5a11, Foxd2, Kif26b, Dner, Myl9,
Epha7, 4921509J17Rik, Cpm, Ppme1, Sostdc1, Zfhx3, Stxbp6, Gfra2, Snrpn, 6720475J19Rik, Plpp3, Ptgfrn, Pdgfc, Lcor, 1110059G02Rik, Slc14a1, Rspo3, Cpd, Runx3, Crabp2, Tcf7, Mad2l2, Cdh2, Scrn1, Foxf2,
Syt13, Tshz1, Foxq1, Daam2, Satb1, Washc5, Slc26a7, Prrx1, Anxa8, Gata3, Arl8b, Lsp1, Sorcs1, Ezr, Isl1, Mllt3, Chst15, Zfp663, Cttnbp2, Enpp2, Rtn1, Unc5b, Ext1, Mpzl2, Rai14,
Hoxa13, Pou3f3, Hoxa11os, Sall3, Cachd1, Serpine2, Dkk1, Lypd3, Rhbg, Apln, Alx4, Pitx2, Npnt, Prickle1, Orc5, Rap1gds1, Col23a1, Dach1, Tox3, Cebpa, Scel, Usf1, Ar, Twist2, Tcp11l2,
Tnc, Rmdn2, Lnpk, Nrn1, Snurf, Cxcl12, Nr3c1, Psmd12, Epha5

Structure: glans of genital tubercle
Identifier: EMAPA:38179
Parent terms: part of genital tubercle
Child terms with annotated genes: glans of female genital tubercle (22); glans of male genital tubercle (150)
